GO term: U3 snoRNA binding
Species: Caenorhabditis elegans
Database: Gene Ontology annotations
Description: Binding to a U3 small nucleolar RNA.
Identifier: GO:0034511
Parent terms: is a snoRNA binding
Aspect: molecular function
Evidence codes: IBA biological aspect of ancestor; IEA electronic annotation

Genes annotated directly (5):
- Y41C4A.9 (Digestive organ expansion factor homolog): enables, IEA; IBA
- T02H6.1 (WD_REPEATS_REGION domain-containing protein): enables, IEA; IBA
- Y53C12B.1 (U3 small nucleolar RNA-associated protein 13 C-terminal domain-containing protein): enables, IBA
- Y54E5B.2 (WD_REPEATS_REGION domain-containing protein): enables, IEA; IBA
- let-716 (rRNA biogenesis protein RRP5): enables, IBA
